Organism: Homo sapiens
Source: Probes & Drugs

Targets (7):
- GRIN2B (glutamate ionotropic receptor NMDA type subunit 2B): biochemical pActivity 5.88
- GRIN2C (glutamate ionotropic receptor NMDA type subunit 2C): biochemical pActivity 5.88
- GRIN3B (glutamate ionotropic receptor NMDA type subunit 3B): biochemical pActivity 5.88
- GRIN3A (glutamate ionotropic receptor NMDA type subunit 3A): biochemical pActivity 5.88
- GRIN2A (glutamate ionotropic receptor NMDA type subunit 2A): biochemical pActivity 5.88
- GRIN1 (glutamate ionotropic receptor NMDA type subunit 1): biochemical pActivity 5.88
- GRIN2D (glutamate ionotropic receptor NMDA type subunit 2D): biochemical pActivity 5.88

Compound: L-AP6
